Organism: Homo sapiens
Source: GeneSigDB
Tissue: Leukemia
Study organism: Human
Platform: affy_U133A
Source paper: PMID 18722011, SuppTable2c1

Genes (2):
- ICAM1 (intercellular adhesion molecule 1)
- ADAM10 (ADAM metallopeptidase domain 10)

Signature: Leukemia_Sanchez-Guijo08_02genes
Supplementary Table 2c. Genes differentially expressed in Group A and Group B chronic myeloid leukaemia (CML) samples; Genes involved in adhesion
